tRNA methylation
Candida parapsilosis CDC317, Gene Ontology annotations

The posttranscriptional addition of methyl groups to specific residues in a tRNA molecule.

Identifier: GO:0030488
Parent terms: is a RNA methylation; is a tRNA modification
Child terms with annotated genes: tRNA N1-guanine methylation (1); tRNA N2-guanine methylation (1); tRNA C3-cytosine methylation (1)
Aspect: biological process
Evidence codes: IEA electronic annotation

Genes annotated directly (2):
- CPAR2_601560 (uncharacterized protein): acts upstream of or within, IEA
- CPAR2_807780 (tRNA methyltransferase): acts upstream of or within, IEA

Further genes annotated to more specific terms (3):
ABP140, CPAR2_407650, TRM1
